# resistance to chemicals: decreased (voriconazole)

Organism: Candida albicans SC5314
Source: Candida Genome Database phenotype annotations

Genes whose perturbation gives this phenotype (11):
- NDT80 (transcription factor): null, homozygous diploid, classical genetics PMID:15561818
- IRE1 (bifunctional endoribonuclease/protein kinase): reduction of function, heterozygous diploid, classical genetics PMID:33403715
- RTA2 (phospholipid-translocating ATPase): null, homozygous diploid, classical genetics PMID:19002381
- VPS28 (ESCRT-I subunit protein): null, homozygous diploid, classical genetics PMID:17005841
- CMP1 (calcineurin catalytic subunit A): null, homozygous diploid, classical genetics, wild-type MIC, but decreased survival at drug concentrations over MIC PMID:12753189
- CHK1 (Chk1p): null, homozygous diploid, classical genetics PMID:17664325
- SSK1 (mitogen-activated protein kinase kinase kinase): null, homozygous diploid, classical genetics PMID:17664325
- SNF7 (ESCRT-III subunit protein): null, homozygous diploid, classical genetics PMID:17005841
- TOP2 (DNA topoisomerase 2): overexpression, aneuploid, classical genetics PMID:20223895
- RIM101 (alkaline-responsive transcriptional regulator): null, homozygous diploid, classical genetics PMID:17005841
- ENO1 (phosphopyruvate hydratase): null, homozygous diploid, classical genetics PMID:23812815

Parent terms: is a resistance to chemicals: decreased
